mosaic variegated aneuploidy syndrome 4
Mus musculus, Alliance of Genome Resources disease annotations

A mosaic variegated aneuploidy syndrome that is characterized by mosaic aneuploidy, patients have microcephaly, mild developmental delay, and mild maculopathy and that has material basis in compound heterozygous mutation in the CENATAC gene on chromosome 11q23.

Identifier: DOID:0060981
Synonyms: MVA4
Parent terms: is a autosomal recessive disease; is a mosaic variegated aneuploidy syndrome
Evidence codes: IEA electronic annotation

Associated genes (1):
- Cenatac (centrosomal AT-AC splicing factor): implicated via orthology, IEA based on CENATAC (Hsa)
